Organism: Nakaseomyces glabratus CBS 138
Source: Candida Genome Database phenotype annotations

Genes whose perturbation gives this phenotype (1):
- ERG11 (sterol 14-demethylase): repressible, haploid, classical genetics, with doxycyclin (repressing conditions) PMID:11600353

Phenotype: chemical compound accumulation: increased (4,14-dimethyl-zymosterol)
Parent terms: is a chemical compound accumulation: increased
